Organism: Homo sapiens
Source: ChEA3 tissue library, hematopoietic
Content: genes co-expressed with the factor in samples of this tissue

Co-expressed genes (300):
IER2, ZFP36, PPP1R15A, DUSP1, CSRNP1, MIDN, EFHD2, FMNL1, SBNO2, KLF2, FBRS, TNFAIP3, SPI1, ZC3H12A, PIM3, ARHGAP45, RNF166, JUN, MCL1, ARHGEF1, ARHGAP4, PREX1, SUN2, GMIP, JUND,
HLA-B, TCIRG1, VSIR, CYBA, NFKBIA, RHOB, ARRB2, LRCH4, FOSL2, NBEAL2, ZBTB7B, CCDC88B, H1-10, RARA, ADAM8, PNPLA2, GRK2, KLF6, ITGB2, LIMD2, PTGER4, MYO1F, ANAPC2, RELT, SOCS3,
EHBP1L1, STX11, NPEPL1, RIN3, ARAP1, INPPL1, CEBPB, PITPNM1, CLASRP, ABHD17A, FOSB, PARP10, MAPK8IP3, PLEKHM2, CIC, OGFR, BRD2, PLXNB2, EHD1, CTSZ, CHMP4B, ZNF316, IRS2, MYO15B, FLNA,
LTB4R2, TMEM259, ZYX, RASGRP2, PPP1R12C, GNAI2, HLA-C, MARK2, SH3BP1, PBX2, ARL8A, BTG1, PPP1R9B, REXO1, HDAC10, DCAF15, MID1IP1, BCL6, CLCN7, USF2, RP11-958N24.1, CSNK1G2, MBD6, SLC15A3, MYO1G,
BTG2, TRIB1, GADD45B, UBC, ELF4, UNC93B1, CORO1A, NFKBIZ, GRK6, PLCB2, PER1, THEMIS2, GRINA, RAB5C, VASP, APOBR, CHPF2, MYO9B, DGKZ, FURIN, WAS, CICP14, MAN2B1, SIPA1, CFP,
PLEKHO2, KLF13, BCL3, FGR, MAP7D1, ACAP3, LMF2, FOS, HLA-A, TSC22D4, RASAL3, TYK2, NCOR2, HK3, ATXN7L3, MYH9, NFAM1, IMPDH1, UBALD1, PFKFB3, G0S2, SLC6A6, GAA, CCNL1, MEF2D,
GAS7, CBX4, PKD1P1, RNASET2, CARD9, TEPSIN, RP11-1212A22.1, CH507-42P11.8, NDOR1, RP1-229K20.5, SRRM2, AC093162.5, ATG16L2, MAFB, TLR2, IER5, ADGRE5, FRAT1, CXCL8, TCF3P1, VIM, LENG8, ACADVL, TGOLN2, KCNQ1,
IL10RA, PNPLA6, KLF4, RP5-966M1.6, MAP3K11, PKN1, SF1, KIFC2, CYTH1, CDKN1B, OTUD1, SIRPA, GRN, PPP1R15B, STAC3, RAPGEF1, ITGAM, TREM1, PPP1R18, KLF16, SLC38A10, CTD-3214H19.16, SLC75A1, RALGDS, SSH3,
METRNL, MAPKAPK2, DENND3, PTK2B, OS9, CEBPD, AHR, TLR4, STAT6, WASH5P, ACSL1, PSAP, ARHGEF18, NADK, AKAP17A, PHF1, ARHGEF2, CSK, CITED2, NOP53, RPS6KA4, RALY, SH3BP2, NEURL4, AHNAK,
GNB2, AP5B1, DNM2, TNK2, MAFK, PLK3, ARHGDIA, ITM2B, ARHGAP33, PRAM1, OSBPL5, HNRNPL, COTL1, PELI1, RNPEPL1, KMT2D, IQSEC1, RAB35, GABARAPL1, FZR1, DDX39B, PTP4A1, AKT1, SGK1, APLP2,
MGAT1, PRR7, CSNK1D, TMC6, ZNF865, SPATA2L, EMILIN2, KDM2A, DOCK2, FLII, ANXA1, ARHGAP30, KDM6B, ISY1-RAB43, MIB2, SH2B2, ATF3, HLX, NAPRT, TRAPPC14, ABCD1, ZMIZ2, TBC1D9B, SNX18, ZC3H3,
SBF1, RNF19B, STK10, MYADM, CTSD, PLPPR2, LAMP1, DNAJB2, FBXW5, TP53I13, RELA, S100A9, DLG4, UBALD2, PLEC, PRKACA, KDM5C, TGFB1, STX16-NPEPL1, NOTCH1, TELO2, KCNAB2, CSF3R, PRR12, PLXND1

Transcription factor: JUNB (JunB proto-oncogene, AP-1 transcription factor subunit)
